Organism: Danio rerio
Source: ZFIN single-gene phenotypes, by affected structure or process
Aspect: zebrafish anatomy

Genes whose perturbation gives this phenotype (6):
- chd7 (chromodomain helicase DNA binding protein 7): (decreased amount) TU + MO3-chd7 + MO8-chd7 ZDB-PUB-190507-30; (disorganized) TU + MO8-chd7 ZDB-PUB-160716-5; (decreased amount) TU + MO8-chd7 ZDB-PUB-160716-5
- col11a1a (collagen, type XI, alpha 1a): (bone mineralization disrupted) y1Tg + MO1-col11a1a ZDB-PUB-221025-15; (bone mineralization disrupted) b1212Tg + MO1-col11a1a ZDB-PUB-221025-15
- slc35b2 (solute carrier family 35 member B2): (increased thickness) slc35b2<to216z/to216z> ZDB-PUB-110110-31; (cell increased size) slc35b2<to216z/to216z> ZDB-PUB-110110-31; (rough) slc35b2<to216z/to216z> ZDB-PUB-110110-31
- sox10 (SRY-box transcription factor 10): (disorganized) TU + MO1-sox10 ZDB-PUB-160716-5; (decreased amount) TU + MO1-sox10 ZDB-PUB-160716-5
- uxs1 (UDP-glucuronate decarboxylase 1): (aplastic) uxs1<hi954Tg/hi954Tg> ZDB-PUB-110110-31
- wnt5a (wingless-type MMTV integration site family, member 5a): (edematous) WT + MO2-wnt5a ZDB-PUB-141123-7; (edematous) WT + MO3-wnt5a ZDB-PUB-141123-7

Phenotype: perichondrium
Portion of connective tissue which surrounds cartilage.
Identifier: ZFA:0001634
Synonyms: cartilage connective tissue
Parent terms: is a portion of connective tissue
